ULK3 (unc-51 like kinase 3)
Homo sapiens, KEA3, STRING.bind library

Content: physical partners from STRING

Interacting proteins (17):
- A1BG-AS1 (A1BG antisense RNA 1)
- ATG101 (autophagy related 101)
- ATG13 (autophagy related 13)
- ATG4A (autophagy related 4A cysteine peptidase)
- ATG4B (autophagy related 4B cysteine peptidase)
- BOLA2 (bolA family member 2)
- BOLA2B (bolA family member 2B)
- MLST8 (MTOR associated protein MLST8)
- MTOR (mechanistic target of rapamycin kinase)
- PASK (PAS domain containing serine/threonine kinase)
- PRKAA1 (protein kinase AMP-activated catalytic subunit alpha 1)
- PRKAA2 (protein kinase AMP-activated catalytic subunit alpha 2)
- PRKDC (protein kinase, DNA-activated, catalytic subunit)
- RB1CC1 (RB1 inducible coiled-coil 1)
- RHEB (Ras homolog, mTORC1 binding)
- SMG1 (SMG1 nonsense mediated mRNA decay associated PI3K related kinase)
- SUFU (SUFU negative regulator of hedgehog signaling)
